GO term: U6atac snRNA binding
Species: Drosophila melanogaster
Database: Gene Ontology annotations
Description: Binding to a U6atac small nuclear RNA (U6atac snRNA).
Identifier: GO:0030624
Parent terms: is a snRNA binding
Aspect: molecular function
Evidence codes: IEA electronic annotation

Genes annotated directly (1):
- snRNA:U4atac (small nuclear RNA U4atac): enables, IEA
